# viral budding

Organism: Homo sapiens
Source: Harmonizome dataset GO Biological Process Annotations 2015
Set type: biological process

A viral process by which enveloped viruses acquire a host-derived membrane enriched in viral proteins to form their external envelope. The process starts when nucleocapsids, assembled or in the process of being built, induce formation of a membrane curvature in the host plasma or organelle membrane and wrap up in the forming bud. The process ends when the bud is eventually pinched off by membrane scission to release the enveloped particle into the lumenal or extracellular space. (Gene Ontology, GO_0046755)

Genes (14):
TSG101, CHMP2A, CHMP4A, CHMP2B, LRSAM1, CHMP6, CHMP4B, VTA1, VPS4A, MITD1, CHMP5, VPS4B, PDCD6IP, CHMP1B

Link: http://amigo.geneontology.org/amigo/term/GO:0046755
